Organism: Saccharomyces cerevisiae S288C
Source: Gene Ontology annotations
Aspect: biological process
Evidence codes: IDA direct assay; IMP mutant phenotype

Genes annotated directly (1):
- KTD1 (DUP240 family protein): involved in, IDA PMID:36800387; IMP PMID:36800387

Further genes annotated to more specific terms (46):
- AHP1 (thioredoxin peroxidase AHP1)
- CCP1 (cytochrome-c peroxidase)
- CCS1 (copper chaperone CCS1)
- CTA1 (catalase A)
- CTT1 (catalase T)
- CUP1-1 (metallothionein CUP1-1)
- CUP1-2 (metallothionein CUP1-2)
- DOT5 (thioredoxin peroxidase DOT5)
- ECM4 (S-glutathionyl-(chloro)hydroquinone reductase)
- FDH1 (formate dehydrogenase (NAD+))
- FEX1 (fluoride transporter)
- FEX2 (fluoride transporter)
- GLO1 (lactoylglutathione lyase GLO1)
- GLO2 (hydroxyacylglutathione hydrolase GLO2)
- GLO4 (hydroxyacylglutathione hydrolase GLO4)
- GLR1 (glutathione-disulfide reductase GLR1)
- GPX1 (glutathione peroxidase GPX1)
- GPX2 (glutathione peroxidase GPX2)
- GRX1 (dithiol glutaredoxin GRX1)
- GRX2 (dithiol glutaredoxin GRX2)
- GRX6 (glutathione-disulfide reductase GRX6)
- GRX7 (glutathione-disulfide reductase GRX7)
- GRX8 (glutathione-disulfide reductase GRX8)
- GTO1 (omega-class glutathione transferase)
- GTT1 (bifunctional glutathione transferase/peroxidase)
- HPA3 (D-amino-acid N-acetyltransferase)
- HSP31 (glutathione-independent methylglyoxalase)
- HSP32 (glutathione-independent methylglyoxalase family protein)
- HSP33 (glutathione-independent methylglyoxalase family protein)
- HYR1 (peroxiredoxin HYR1)
- MRP1 (mitochondrial 37S ribosomal protein mS43 MRP1)
- OSI1 (Osi1p)
- PHO13 (4-nitrophenylphosphatase)
- PRX1 (thioredoxin peroxidase PRX1)
- RSM26 (mitochondrial 37S ribosomal protein mS42 RSM26)
- SFA1 (bifunctional alcohol dehydrogenase/S-(hydroxymethyl)glutathione dehydrogenase)
- SNO4 (glutathione-independent methylglyoxalase family protein)
- SOD1 (superoxide dismutase SOD1)
- SOD2 (superoxide dismutase SOD2)
- SRX1 (sulfiredoxin)
- TRR1 (thioredoxin-disulfide reductase TRR1)
- TRR2 (thioredoxin-disulfide reductase TRR2)
- TSA1 (thioredoxin peroxidase TSA1)
- TSA2 (thioredoxin peroxidase TSA2)
- URE2 (glutathione peroxidase)
- YJL068C (S-formylglutathione hydrolase)

GO term: cellular response to toxic substance
Any process that results in a change in state or activity of a cell (in terms of movement, secretion, enzyme production, gene expression, etc.) as a result of a toxic stimulus.
Identifier: GO:0097237
Parent terms: is a response to toxic substance; is a cellular response to chemical stimulus
Child terms with annotated genes: cellular detoxification (46)
